Organism: Homo sapiens
Source: Harmonizome dataset GeneSigDB Published Gene Signatures
Set type: PubMedID
Association: gene-PubMedID associations by PubMedID of publication reporting gene signature
Measurement: association by data aggregation

Genes (81):
- AASS (aminoadipate-semialdehyde synthase)
- AGTR1 (angiotensin II receptor type 1)
- AMELX (amelogenin X-linked)
- AMPD3 (adenosine monophosphate deaminase 3)
- ANGPT1 (angiopoietin 1)
- APOL1 (apolipoprotein L1)
- BHLHE40 (basic helix-loop-helix family member e40)
- CALD1 (caldesmon 1)
- CARD8 (caspase recruitment domain family member 8)
- CBX1 (chromobox 1)
- CDKN1B (cyclin dependent kinase inhibitor 1B)
- COL18A1 (collagen type XVIII alpha 1 chain)
- COPB2 (coat protein complex I subunit beta 2)
- CUL1 (cullin 1)
- EDIL3 (EGF like and discoidin domains 3)
- EEF1A1 (eukaryotic translation elongation factor 1 alpha 1)
- EGR2 (early growth response 2)
- EGR3 (early growth response 3)
- ELF4 (E74 like ETS transcription factor 4)
- FKBP4 (FKBP prolyl isomerase 4)
- FSTL3 (follistatin like 3)
- G3BP2 (G3BP stress granule assembly factor 2)
- GAB1 (GRB2 associated binding protein 1)
- GATA2 (GATA binding protein 2)
- GHRH (growth hormone releasing hormone)
- GJA1 (gap junction protein alpha 1)
- GJB5 (gap junction protein beta 5)
- GNA13 (G protein subunit alpha 13)
- HES1 (hes family bHLH transcription factor 1)
- HNRNPDL (heterogeneous nuclear ribonucleoprotein D like)
- HSP90B1 (heat shock protein 90 beta family member 1)
- IFNGR1 (interferon gamma receptor 1)
- IK (IK cytokine)
- ILF3 (interleukin enhancer binding factor 3)
- IQGAP2 (IQ motif containing GTPase activating protein 2)
- KLF10 (KLF transcription factor 10)
- L3MBTL1 (L3MBTL histone methyl-lysine binding protein 1)
- LCP2 (lymphocyte cytosolic protein 2)
- LILRB1 (leukocyte immunoglobulin like receptor B1)
- LMAN2 (lectin, mannose binding 2)
- LRRC23 (leucine rich repeat containing 23)
- MAFF (MAF bZIP transcription factor F)
- MAMLD1 (mastermind like domain containing 1)
- MBD3 (methyl-CpG binding domain protein 3)
- MBOAT7 (membrane bound acylglycerophosphatidylinositol O-acyltransferase MBOAT7)
- MTHFD2 (methylenetetrahydrofolate dehydrogenase (NADP+ dependent) 2, methenyltetrahydrofolate cyclohydrolase)
- MYF5 (myogenic factor 5)
- MYH11 (myosin heavy chain 11)
- MYL1 (myosin light chain 1)
- MZF1 (myeloid zinc finger 1)
- NSD2 (nuclear receptor binding SET domain protein 2)
- ORM1 (orosomucoid 1)
- PDGFA (platelet derived growth factor subunit A)
- PDK2 (pyruvate dehydrogenase kinase 2)
- POR (cytochrome p450 oxidoreductase)
- PPIE (peptidylprolyl isomerase E)
- PPIP5K2 (diphosphoinositol pentakisphosphate kinase 2)
- PRKCG (protein kinase C gamma)
- PRRX1 (paired related homeobox 1)
- RAB6A (RAB6A, member RAS oncogene family)
- RUNDC3A (RUN domain containing 3A)
- SGCD (sarcoglycan delta)
- SH2B3 (SH2B adaptor protein 3)
- SMOX (spermine oxidase)
- TAF10 (TATA-box binding protein associated factor 10)
- TGFB1 (transforming growth factor beta 1)
- TNFAIP1 (TNF alpha induced protein 1)
- TRIM21 (tripartite motif containing 21)
- TXNDC5 (thioredoxin domain containing 5)
- TYMS (thymidylate synthetase)
- UBB (ubiquitin B)
- UBC (ubiquitin C)
- UBE3A (ubiquitin protein ligase E3A)
- UCP3 (uncoupling protein 3)
- VAMP2 (vesicle associated membrane protein 2)
- WASH6P (WASP family homolog 6, pseudogene)
- WASHC4 (WASH complex subunit 4)
- WHR1 (winged helix repair factor 1)
- ZBTB1 (zinc finger and BTB domain containing 1)
- ZNF205 (zinc finger protein 205)
- ZNF623 (zinc finger protein 623)

Set: 15604209-Table1b
Study: PMID:15604209
Link: http://genesigdb.org/genesigdb/signaturedetail.jsp?signatureId=15604209-Table1b
